ARHGEF19 (Homo sapiens): relations recorded in curated interaction databases

ARHGEF19 interacts with ADAM10 (IntAct) [PMID 25036101]; ARID3B (IntAct/BioGRID) [PMID 32203420]; ATF2 (BIND) [PMID 15546613]; C5orf24 (IntAct/BioGRID) [PMID 32203420]; C9orf78 (IntAct/BioGRID) [PMID 32203420]; CCDC12 (IntAct/BioGRID) [PMID 32203420]; CCDC137 (IntAct/BioGRID) [PMID 32203420]; CCDC86 (IntAct/BioGRID) [PMID 32203420]; CDCA5 (IntAct/BioGRID) [PMID 32203420]; CLTA (BioGRID) [PMID 32203420]; CWC15 (IntAct/BioGRID) [PMID 32203420]; DAAM1 (IntAct) [PMID 18256687]; DVL1 (IntAct) [PMID 18256687]; E2F1 (BIND) [PMID 11799066, 11799067, 15706352, 15731768]; E2F2 (BIND) [PMID 15706352]; E2F3 (BIND) [PMID 15706352]; E2F4 (BIND) [PMID 11799066, 11799067, 15525513, 15706352, 15782160, 15861133]; EBNA1BP2 (IntAct/BioGRID) [PMID 32203420]; EGR2 (BIND) [PMID 11909874]; EGR3 (BIND) [PMID 11909874]; ESS2 (IntAct/BioGRID) [PMID 32203420]; FOXM1 (BIND) [PMID 15654331]; FUBP3 (BioGRID) [PMID 32203420]; FYTTD1 (IntAct/BioGRID) [PMID 32203420]; GATA4 (IntAct/BioGRID) [PMID 32203420].
ARHGEF19 interacts with GATAD2A (IntAct/BioGRID) [PMID 32203420]; HMGN1 (IntAct/BioGRID) [PMID 32203420]; HMGN5 (IntAct/BioGRID) [PMID 32203420]; HNRNPH1 (BioGRID) [PMID 26760575]; HP1BP3 (IntAct/BioGRID) [PMID 32203420]; INA (BioGRID) [PMID 32203420]; JARID2 (BIND) [PMID 15542826]; JUN (BIND) [PMID 15546613]; KDM5A (BIND) [PMID 15949438]; KNOP1 (IntAct/BioGRID) [PMID 32203420]; MAZ (IntAct/BioGRID) [PMID 32203420]; MBD1 (BIND) [PMID 14633992]; MBD3 (IntAct/BioGRID) [PMID 32203420]; MECP2 (BIND/BioGRID) [PMID 14633992, 32203420]; MED6 (BIND) [PMID 15808511]; NEFL (BioGRID) [PMID 32203420]; NES (IntAct/BioGRID) [PMID 32203420]; NOL7 (IntAct/BioGRID) [PMID 32203420]; NUP35 (IntAct/BioGRID) [PMID 32203420]; NUP42 (IntAct/BioGRID) [PMID 32203420]; NUP50 (IntAct/BioGRID) [PMID 32203420]; NUP98 (IntAct/BioGRID) [PMID 32203420]; PAK5 (IntAct/BioGRID) [PMID 32296183]; PARP1 (BIND) [PMID 15808511]; PINX1 (IntAct/BioGRID) [PMID 32203420].
ARHGEF19 interacts with POLR2A (BIND) [PMID 15899964]; POLR2D (IntAct/BioGRID) [PMID 32203420]; RAC1 (IntAct) [PMID 18256687]; RB1 (BIND) [PMID 15949438]; RBL2 (BIND) [PMID 15525513, 15861133]; RBM22 (IntAct/BioGRID) [PMID 32203420]; RHOA (IntAct/BioGRID) [PMID 18256687, 32203420]; RHOBTB1 (BIND) [PMID 15949438]; RNF169 (IntAct/BioGRID) [PMID 32203420]; RRS1 (IntAct/BioGRID) [PMID 32203420]; SF1 (IntAct/BioGRID) [PMID 32203420]; SMARCA4 (BIND) [PMID 15780937]; SMARCE1 (IntAct/BioGRID) [PMID 32203420]; SMNDC1 (IntAct/BioGRID) [PMID 32203420]; SRFBP1 (IntAct/BioGRID) [PMID 32203420]; SRGAP1 (IntAct/BioGRID) [PMID 32203420]; TAF1 (BIND) [PMID 15899964, 15988478]; THRA (BIND) [PMID 15808511]; TOP3B (BioGRID) [PMID 35748872]; TPX2 (IntAct/BioGRID) [PMID 32203420]; WBP11 (IntAct/BioGRID) [PMID 32203420]; WDR74 (IntAct/BioGRID) [PMID 32203420]; YWHAE (IntAct/BioGRID) [PMID 31980649]; ZBTB33 (BIND) [PMID 15543138]; ZC3H14 (IntAct/BioGRID) [PMID 32203420].
ARHGEF19 interacts with ZCCHC9 (IntAct/BioGRID) [PMID 32203420]; ZNF346 (IntAct/BioGRID) [PMID 32203420]; ZNF362 (IntAct/BioGRID) [PMID 32203420]; ZYX (BioGRID) [PMID 32203420].